Organism: Mus musculus (genes given as human orthologs)
Source: Harmonizome dataset MPO Gene-Phenotype Associations
Set type: phenotype
Association: gene-phenotype associations from phenotyping studies of knockout mice
Measurement: association by various assays depending on phenotype

Genes (59):
ACVR1 ACVR1B AMN ARC ARID1A BMP5 BMPR1A BMPR2 BPTF BRCA1 CHD8 CHRD COPS3 CRIPTO CTNNB1 DAG1 DHX9 ECSIT EIF4G2 ELF5 EOMES EXT1 EXT2 FGF8 FOXA2
FOXD3 GCLC GDF3 GNPNAT1 HNF4A MACF1 MESD MESP1 MESP2 METAP2 MYL1 NF2 NFE2L1 NSD1 PIK3C3 PKNOX1 PPP1R8 PPP2CA PRICKLE1 RAC1 RAD51 SLC31A1 SMAD2 SMAD4 SRF
STAT3 TENM4 TFAP2C TJP2 TRIM28 TSG101 WLS WNT3 XRCC1

Gene set: absent mesoderm
absence of the middle of the three primary germ layers of the embryo (the others being ectoderm and endoderm) during gastrulation; mesoderm is the origin of connective tissues, myoblasts, blood, the cardiovascular and lymphatic systems, most of the urogenital system, and the lining of the pericardial, pleural, and peritoneal cavities (Mammalian Phenotype Ontology, MP_0001683)
Link: http://www.informatics.jax.org/searches/Phat.cgi?id=MP:0001683
